microRNA: hsa-miR-411-3p
Species: Homo sapiens
Database: ENCORI (starBase), predicted sites supported by Argonaute CLIP-seq

Targets (710):
ABCA5, ABHD10, ABHD13, ABI1, ACADSB, ACAP2, ACBD3, ACER3, ACKR3, ACTR2, ACVR2B, ADAM22, ADAM9, ADM, AGO4, AGPAT3, AGPS, AGTPBP1, AHR, AKAP5, AL135905.2, ALCAM, ALG11, ALG9, ANKRD17,
AP1G1, AP3D1, APAF1, API5, APOOL, APP, ARHGAP29, ARHGAP5, ARHGEF3, ARL6IP5, ARMC1, ARPC5, ARRDC3, ATAD1, ATL3, ATP11C, ATP6V1G1, ATP6V1H, ATP8A2, ATRX, ATXN1, ATXN2L, ATXN3, AZIN1, B4GALT5,
B4GALT6, BAZ2B, BBX, BCAP29, BCAT1, BCL10, BCL2, BCLAF1, BEND3, BICD2, BICRAL, BLTP3A, BMI1, BMPR2, BNIP3L, BPTF, BROX, BRWD1, BUB3, C10orf88, C2orf69, C3orf38, C4orf46, C5orf24, CACNA2D1,
CACNB4, CAMK4, CAND1, CANX, CBFB, CBX5, CCDC186, CCDC43, CCN2, CCNT2, CDC14A, CDC42BPA, CDC42EP3, CDH2, CDH20, CDV3, CEBPG, CELF1, CEP170, CEP192, CEP85L, CERT1, CHD1, CHD6, CHD9,
CHIC1, CHORDC1, CHRAC1, CHTOP, CLASP1, CLSTN1, CNOT6, COG6, COPS2, COX20, CPEB3, CPNE3, CREB1, CREBRF, CREBZF, CSNK1A1, CSNK1G3, CSPP1, CSRNP3, CTBP2, CTDSPL2, CXADR, CXCL3, CYRIA, DCK,
DCP2, DCPH1, DCUN1D3, DCUN1D5, DDX5, DEGS1, DGKE, DIPK2A, DLG1, DMXL1, DNAJA2, DNAJB14, DNAJC10, DPF2, DTWD1, DUS4L-BCAP29, DUSP1, DUSP10, DYNC1LI2, DYRK2, DZIP1, EEF2K, EFR3A, EIF2AK2, EIF4E,
EIF4EBP2, ELAVL1, ELAVL2, ELK4, ELMO1, ELOVL4, ELOVL5, EMB, EML1, ENTPD1, EQTN, ERBB4, ERC1, ERI1, ERLIN1, ESYT2, ETNK1, ETV3, EXTL2, F2R, FAABTP, FAIM, FAM114A1, FAM167A, FAM174A,
FAM217B, FAM76B, FBXO30, FBXO32, FBXO33, FCHO2, FEN1, FER, FGD6, FIGN, FILIP1L, FKBP14, FNBP1L, FNDC3A, FNIP1, FOXO1, FRMD4A, FRMD4B, FRMD5, FRMD6, FXR1, FYN, FYTTD1, FZD3, G2E3,
G3BP1, GAB1, GABPA, GADD45A, GALNT7, GCOM1, GFPT1, GK, GLCCI1, GLRB, GLRX3, GLS, GMCL1, GNA13, GNG2, GPATCH2, GPATCH2L, GRM3, GSKIP, H2AZ2, HACD2, HECA, HELZ, HHIP, HIC2,
HIF1A, HIGD2A, HIPK1, HIPK2, HIVEP2, HMGA2, HNRNPLL, HOXA10, HP1BP3, HSP90AA1, HSPA13, HSPA4L, HTATSF1, ID4, IGF1R, IKZF2, IL1A, IL1RAP, IL6ST, IMPACT, ING5, INHBA, INO80D, INPP4A, INPP5K,
INTS8, IPMK, IRF2BP2, ITCH, ITFG1, ITGAV, JMJD1C, KATNBL1, KCMF1, KCNK1, KCTD12, KDM5A, KDM7A, KIAA0232, KIF20B, KLF3, KLHL15, KLHL20, KLHL5, KMT2E, KPNA4, KPNA5, KRR1, LARP4, LCOR,
LCORL, LEPROTL1, LGALSL, LIFR, LIMCH1, LIN28B, LIN7C, LIN9, LMBRD2, LMLN, LNPEP, LOX, LPCAT2, LPP, LRATD2, LRCH2, LRRC40, LRRC58, LY75, LYPLA1, LYRM7, LYSMD3, MALT1, MAN1A2, MANEA,
MAP1B, MAP3K2, MAP3K20, MAP3K21, MAP3K4, MAP9, MAPK8, MAPRE2, MATR3, MBNL1, MBNL2, MBNL3, MDFIC, MECP2, MED13, MED6, MEF2A, MEF2C, MEF2D, METTL2A, MEX3C, MGAT4A, MGST3, MICU3, MIDEAS,
MIGA1, MIMS2, MINDY2, MKLN1, MLLT3, MORC3, MOSMO, MPZL2, MRE11, MSANTD4, MTCL2, MTDH, MTMR2, MTMR6, MTREX, MTTP, MTX2, MTX3, MXRA5, MYL12B, MYO5A, MYO6, MYSM1, N4BP2, NAA50,
NAMPT, NCBP1, NCOA3, NCOA7, NEDD4L, NETO1, NETO2, NFAT5, NFIB, NHLRC2, NHS, NIPA1, NLGN1, NMD3, NR3C1, NRCAM, NRIP1, NRXN1, NSUN3, NT5E, NTRK2, NUCKS1, NUDT11, NUFIP2, NUP58,
OBI1, OGFOD1, ORC4, OSBPL8, OSTM1, OTULIN, OXR1, PABPC4L, PAFAH1B1, PAIP1, PAK2, PANK3, PAPOLG, PAQR3, PARVA, PAWR, PAX9, PCM1, PCMTD2, PDE4DIP, PDE5A, PDGFA, PDZD8, PEA15, PEAK1,
PER3, PEX13, PEX3, PEX5L, PFN2, PHAX, PHC3, PHF6, PHIP, PHLDA1, PHLPP1, PHTF2, PI15, PIGM, PKD2, PKP4, PLAGL1, PLPPR4, PM20D2, PMAIP1, PMP22, PNPLA8, PNPT1, POGLUT3, POLQ,
POLR2M, POLR3G, PPARGC1A, PPARGC1B, PPFIBP1, PPIP5K2, PPM1A, PPM1B, PPP1CB, PPP1R12A, PPP2R1B, PPP2R2C, PPP3R1, PPP4R2, PPTC7, PRDM1, PRDM2, PREX2, PRKAA1, PRKAA2, PRKAR1A, PRKAR2A, PRLR, PRR7, PRRG1,
PSD3, PSIP1, PSME3, PTAR1, PTCD3, PTEN, PTN, PTP4A1, PUM2, QKI, QSER1, RAB11FIP1, RAB11FIP2, RAB12, RAB21, RAB23, RAB3GAP2, RAI1, RASA1, RASEF, RASSF8, RBAK, RBM12B, RBM26, RBMS1,
RC3H1, RC3H2, RDX, RERE, REST, RFX3, RGMB, RHOB, RICTOR, RIF1, RIMKLB, RIMOC1, RNF11, RNF111, ROCK2, RORA, RPRD2, RPS6KA3, RRAGB, RRAGD, RSL24D1, RUFY2, RUNX1, RYBP, SAMD4A,
SAMD8, SATB2, SCML1, SCN2A, SCRN3, SDCBP, SEC16A, SEC24B, SEMA6D, SEPHS1, SERP1, SERTAD2, SESTD1, SETD7, SFXN1, SGCE, SGMS2, SGPP1, SH2B3, SHANK2, SHOC2, SHPRH, SIKE1, SIX4, SKIDA1,
SLC10A7, SLC12A2, SLC16A1, SLC1A2, SLC25A3, SLC25A36, SLC2A3, SLC30A1, SLC30A6, SLC35D4, SLC39A10, SLC60A1, SLC7A11, SLC7A2, SLK, SLTM, SMAD5, SMIM13, SMIM14, SMIM15, SMURF1, SMURF2, SNAPIN, SNX1, SNX10,
SNX16, SNX27, SOAT1, SOCS1, SOCS6, SOX12, SP3, SP4, SPCS2, SPCS3, SPOCK3, SPPL2A, SPRED1, SPRYD7, SPTY2D1, SRGN, SRSF10, SS18L1, SSH2, STAU2, STC1, STEAP2, STK17B, STK38L, STOX2,
STRN, STYX, SUMO2, SUN1, SUZ12, SVIP, SYNE1, SYNJ1, SYPL1, SYT4, TADA2B, TARDBP, TBCA, TCAIM, TCEAL9, TCERG1, TCF7L2, TENM3, TENT4B, TET2, TFDP1, TGFBR1, THAP1, THAP5, THBS1,
THSD4, TLCD5, TM4SF18, TM9SF3, TMED10, TMED5, TMED9, TMEM167B, TMEM170B, TMEM181, TMEM245, TMEM33, TMEM87B, TMF1, TMOD3, TMTC4, TMX1, TNKS2, TNPO1, TNRC6B, TNRC6C, TOMM70, TP53INP1, TPD52, TRIM2,
TRIM25, TRIM33, TRIM36, TRPS1, TSC22D2, TSHZ1, TSLIG2, TTBK2, TTLL7, TVP23B, TVP23C, U2SURP, UACA, UBE2D2, UBE2D3, UBE2K, UBE2V2, UBE3A, UBN2, UBR5, UBR7, UBXN2B, UGDH, UGT8, UQCRB,
URI1, USP53, USP7, USP9X, UTP14C, UTRN, VCPIP1, VPS13A, VPS13B, VSNL1, VTA1, WASF1, WDR44, WDR75, WDR76, WDR82, WWP1, XIAP, XPO1, XRN1, YAP1, YIPF4, YIPF5, YLPM1, YPEL5,
YTHDF3, ZBTB10, ZBTB11, ZBTB38, ZBTB44, ZBTB6, ZC3H6, ZCCHC10, ZDHHC17, ZDHHC23, ZEB2, ZFHX3, ZFHX4, ZFP1, ZFX, ZFY, ZKSCAN2, ZMYM2, ZNF106, ZNF148, ZNF207, ZNF22, ZNF230, ZNF24, ZNF264,
ZNF275, ZNF280C, ZNF292, ZNF443, ZNF566, ZNF644, ZNF678, ZNFX1, ZNRF3, ZXDB
